Organism: Macaca mulatta
Source: Gene Ontology annotations
Aspect: molecular function
Evidence codes: IEA electronic annotation

Genes annotated directly (1):
- A4GALT (alpha 1,4-galactosyltransferase): enables, IEA

GO term: lactosylceramide 4-alpha-galactosyltransferase activity
Catalysis of the reaction: beta-D-galactosyl-(1,4)-D-glucosylceramide + UDP-galactose = alpha-D-galactosyl-(1,4)-beta-D-galactosyl-(1,4)-D-glucosylceramide + UDP.
Identifier: GO:0050512
Synonyms: lactosylceramide 4-a-galactosyltransferase activity
Parent terms: is a UDP-galactosyltransferase activity
